retina
Homo sapiens, Enrichr library Human Gene Atlas

Set type: genes expressed above or below average in a tissue or tissue sample
Resource: http://biogps.org/downloads/

Genes (218):
ABCA4 ABCC5 ABCG4 ABI3BP ABR ADAMTSL3 ADGRA2 ADH5 ANKRD33 AOC2 AP3S2 AQP4 ARIH2 ARMC9 ARR3 BEST1 BHLHE40 BMP2 BMP4 BMP7 C1QTNF2 C1QTNF5 CA14 CABP5 CALCOCO1
CAMSAP1 CDC42EP4 CEP104 CH25H CHCHD6 CHLSN CIART CIRBP CLCN7 CLIC6 CLUL1 CNGB1 COL8A2 COL9A2 CRYBB2 CRYGS CSRP2 CYP1B1 CYP4X1 CYYR1 DCT DIXDC1 DMPK DTNA EDN3
EDNRB ELP4 ENPP2 EPB41L2 ERLIN2 EXOSC9 FAM181B FGF1 FGFR1 FGFR2 FLVCR2 FOXC1 FOXF2 FRZB GALM GAREM1 GDF11 GNA11 GNAT1 GPR137B GPR143 GUCA1A GYG2 HEG1 HES1
HEY2 HLF HUWE1 IGFBP5 IMMP2L IMPG1 INPP5K ISLR ITPKB JCAD KCNV2 KCTD6 KDR KDSR KIAA1191 KLF9 LIX1 LMO1 LOC283537 LOC84570 LOC89944 LOC91461 MAB21L1 MAK MCAM
MEIS3P1 MFAP3L MITF MLANA MPP4 MVB12B MYOC MYRIP NDNF NR2E3 NR2F1 NR2F2 NRL NSFL1C NTAN1 NTAQ1 OCA2 OLFML1 OLFML3 OPTC OR2T6 PAQR4 PAX6 PCBD2 PDC
PDE6A PDE6B PDE6G PER1 PER3 PFKFB3 PHF2 PI16 PIP5K1B PIR PITPNA PITX2 PKNOX2 PLA2G5 PLAT PLD5 PLSCR4 PMEL PNMA6A PODXL POLR3H PPEF2 PPP1R12B PPP1R12C PRPSAP1
PSEN2 PTGDS PTPRU RAB7A RAMP2 RARRES1 RDH10 RDH12 RDH5 RDH8 RERE RGR RHO RLBP1 RNPS1 RP1 RP11-50D16.3 RPE65 RRH RS1 SAG SELE SEPTIN8 SFRP1 SFRP4
SFRP5 SIX3 SLC16A12 SLC16A14 SLC16A8 SLC23A2 SLC24A1 SLC35G1 SLC45A2 SLC61A1 SLC6A13 SLC6A20 SLC6A6 SOCS3 SOSTDC1 SOX10 SOX2 SSH3 TBC1D20 TEAD2 TEX2 TIMP3 TLE2 TMEM128 TMEM47
TMEM98 TNS1 TNS3 TRPM1 TRPM3 TSPAN10 TYR TYRP1 UNC119 VASN WDR20 WFDC1 WIF1 WNK2 WNT2B ZFHX3 ZMYND19 ZNF503
